GO term: structural constituent of chromatin
Species: Rattus norvegicus
Database: Gene Ontology annotations
Description: The action of a molecule that contributes to the structural integrity of chromatin.
Identifier: GO:0030527
Parent terms: is a structural molecule activity
Aspect: molecular function
Evidence codes: IBA biological aspect of ancestor; IEA electronic annotation; ISO sequence orthology; ISS sequence or structural similarity

Genes annotated directly (1):
- H1f8 (H1.8 linker histone): enables, ISS; IEA; ISO

Genes annotated directly: enables, IEA; IBA (17):
- H2az1 (H2A.Z variant histone 1)
- H3f3bl2 (H3.3 histone B like 2)
- LOC120097727 (uncharacterized LOC120097727)
- H2az2l1 (H2A.Z histone variant 2 like 1)
- H2az2 (H2A.Z variant histone 2)
- ENSRNOG00000062927
- H3c13 (H3 clustered histone 13)
- Hist1h2bg (histone cluster 1, H2bg)
- H2bc1 (H2B clustered histone 1)
- H2ab2 (H2A.B variant histone 2)
- H2az2l2 (H2A.Z histone variant 2 like 2)
- Hist3h2ba (histone cluster 3, H2ba)
- H2bc4 (H2B clustered histone 4)
- H2az2l3 (H2A.Z histone variant 2 like 3)
- H3f3al3 (H3.3 histone A like 3)
- H2bl1 (H2B.L histone variant 1)
- H3c15 (H3 clustered histone 15)

Genes annotated directly: enables, IEA; IBA; ISO (36):
H2ac1 H2ac10 H2ac12 H2ac18 H2ac20 H2ac21 H2ac23 H2ac25 H2ac4 H2aj H2ax H2bc6 H2bcl1 H2bcl2 H3c1 H3c10 H3f3a H3f3b H4c1 H4c14 H4c8 H4cl1 Hist1h2ac Hist1h2af Hist1h2ah
Hist1h2ai hist1h2ail2 Hist1h2al1 Hist1h2an Hist1h2ao Hist1h2bo Hist1h2bq Hist1h3b Hist2h2aa2 LOC100910554 Macroh2a1

Genes annotated directly: enables, IEA; ISO (15):
H3f3l1, H1f2, H2bc12, H2bc8, H2bc27, H2bc3, H4f3, H2bc21, H1f0, H2bc12l1, H1f4, H2bc14, H2bc18, H1f1, H1f10

Genes annotated directly: enables, IEA (8):
Cenpa H1f5 H1f6 H2al3 H2ap H2bc9 Hp1bp3 Macroh2a2
